# alpha helical protein insertion into mitochondrial outer membrane

Organism: Macaca mulatta
Source: Gene Ontology annotations
Aspect: biological process
Evidence codes: IEA electronic annotation

The import of alpha helical and tail-anchored proteins from the cytosol and their insertion into the mitochondrial outer membrane.

Genes annotated directly (3):
- MTCH1 (mitochondrial carrier 1): involved in, IEA
- MTCH2 (mitochondrial carrier 2): involved in, IEA
- TOMM70 (translocase of outer mitochondrial membrane 70): involved in, IEA

Identifier: GO:7770059
Parent terms: is a intracellular protein transport; is a protein insertion into mitochondrial outer membrane; is a protein localization to mitochondrion; is a protein localization to membrane; is a mitochondrial protein import pathway
